Disease: Nonsyndromic Trigonocephaly
Species: Rattus norvegicus
Database: Rat Genome Database disease ontology annotations
Identifier: DOID:9007261
Synonyms: metopic craniosynostosis
Parent terms: is a craniosynostosis
Child terms with annotated genes: Trigonocephaly 2 (1); Trigonocephaly 1 (1)
Evidence codes: ISO sequence orthology

Genes annotated directly (1):
- Frem1 (Fras1 related extracellular matrix 1): ISO PMID:21931569

Further genes annotated to more specific terms (1):
Fgfr1
